# ZNF728 (zinc finger protein 728)

Organism: Homo sapiens
Source: ChEA3 tissue library, prostate
Content: genes co-expressed with the factor in samples of this tissue

Co-expressed genes (300):
ZNF676, NEDD8-MDP1, SYCE3, TRIM49D2, RIMS1, NCAM2, FSBP, BOLA3P3, TRAM1L1, ZNF730, BDP1P, RP11-630I5.1, VN1R85P, SUMO2P1, BNIP3P30, DSEL, STEAP1, BEX2, EIF4A1P4, RP11-561N12.2, NAT1, FECH, HTR2C, PMS2, FAM218A,
SMU1, GTF2H2C, FOXD4, SLC16A6, SVIP, RP11-439L8.2, THNSL1, DDX53, RP11-195E2.1, XXBAC-BCX105D18.9, FRG1DP, TRIM53AP, RP11-270C12.3, GUSBP9, EIF4B, KBTBD7, THAP5, KLHL1, ELMOD2, NECAP1, FBXL17, RP11-586K12.5, GTPBP10, MLH1, SLC30A9,
ARL1, OR13H1, PDHX, FRG1GP, SPA17, NACA, BBS7, TMCO1, TSNAX, SLAIN1, PEG3, GULP1, FOLH1, ZNF92, MRPS35, PRKAA1, BBS10, ETFA, GLYATL1, TSPYL1, CREBL2, ATMIN, GTF3C6, MCCC1, GRSF1,
FANCF, SEC23B, GHITM, PLGRKT, RP13-492C18.2, WDR72, ATP6V1A, BX255923.2, MPHOSPH9, BDP1, HSD17B4, GTF2E1, TRIM53BP, FRG1JP, SNX4, NUP133, CBLL1, CLGN, GTF2H2, ZNF678, PMPCB, NLGN1, AC004381.6, PLPP6, CCDC126,
ZNF723, ERI2, ACAT1, PFKM, LYPD8, MID1IP1, ZNF98, MRFAP1L1, TRUB1, EIF4HP1, ALDH6A1, ZNF729, SUCLG2, AP000275.65, ZNF253, GTF2H2B, PTCD2, ZNF138, OR13K1P, GPRASP2, H3C6, ATPAF1, MRPS27, RABL3, GFM2,
RPL6, PACSIN1, MAPK9, PPP3CA, ZNF736, EID1, CDC37L1, NARS1, DIRAS1, ZNF658B, ELAPOR2, PPA2, AIG1, MOAP1, CAND1, ABHD10, AGA, SDE2, HTR7P1, SORD2P, GFM1, TYW1, EIF3FP1, PRKD1, DDO,
MAGEF1, RP11-632C17__A.1, ZNF595, RHEBP2, COQ5, SAMD15, TRMT10A, CFAP263, PNPO, SERBP1P4, RP11-111K18.1, IFT74, ALDH9A1, ZNF300, KLHL12, PHYH, MAGEA6, ST13, MAGEA2B, CLDN12, RPL36A-HNRNPH2, ANKRD26P1, PGM2, FIGNL1, FMC1-LUC7L2,
SETD7, TCAIM, GDI2, GPR158, LARS2, TRIM49D1, TIGD6, ZNF582, C5orf15, WDR88, DUXAP9, TIMMDC1, ZNF627, CFAP97, CEP70, PCYOX1L, KLHL9, LPAR3, MBLAC2, BEX3, ZFP1, RUVBL1, TMEM183A, MIER3, EPRS1,
ZNF107, KBTBD3, FBXO28, IQUB, DCTN6, DLD, PARN, ALOX15, KRT8P11, TRIM23, KDM6A, ZNF287, NVL, C11orf71, FIG4, AKTIP, BROX, ECI2, SEPSECS, XRCC6, TCAF1, SMIM10L1, RNF14, RPL37AP1, WSB2,
USP5, NME5, NXF2, UFL1, NTPCR, LIMCH1, SSX2IP, PCCB, FAN1, GGCT, TIPRL, CDKN1B, RP11-402P6.15, CPNE3, HOGA1, RPSA, BPNT1, MAGEA3, CDH12, PRKAG1, RP11-49K24.6, POT1, RPL29P12, SAYSD1, HACD3,
PTMAP5, CCNG1, CAAP1, MKRN3, UBE2T, NIPSNAP1, SAXO6, TRMT10C, IGHV3-38, MME, ST3GAL1, DNAJA2, FH, TP53TG3B, ZNF883, RP11-598P20.5, RP11-756P10.3, SCOC, CSAG1, SUDS3, ZNF680, SLC25A15, AIMP2, KRR1, OR8G3,
GLOD5, ETFDH, ATG4A, CRNKL1, AP1AR, RANBP6, DUX4L35, RP11-462H3.2, PSMC2, PDHB, ZNF679, RTL6, SMARCE1, RPL17, IARS2, AMHR2, USP9Y, RP11-1217F2.22, PEBP1, ST7, ZNF682, ENOPH1, TTC8, EPHA3, NUP54
